Disease: Lymphatic Metastasis
Species: Homo sapiens
Database: DisGeNET, all sources
UMLS: C0024232
Class: Neoplastic Process

Score 0.3 or more (26):
ERBB2, STAT3, MET, ANXA1, AQP3, BRAF, CDKN2A, MTOR, SFN, TSHR, MSLN, ING4, CCNH, GRIK2, KISS1, MT1A, SHBG, SOD2, TP53BP1, RASSF2, FOXP1, ANGPTL4, LRRC59, TRMT11, MACIR,
SLC22A10

Score 0.1 to 0.3 (4):
- HMGB1 (high mobility group box 1)
- EGFR (epidermal growth factor receptor)
- VEGFA (vascular endothelial growth factor A)
- VEGFC (vascular endothelial growth factor C)

Score below 0.1, mostly text-mined (433):
VEGFD, PTGS2, FLT4, MMP9, CCR7, MUC1, TNF, CXCR4, MMP1, TGFB1, CD274, HOTAIR, BSG, CD44, HIF1A, CXCL12, NKX2-1, TP53, EZR, NRP2, VAV3, HPSE, MALAT1, MIR21, MIR221,
ANGPT2, ANXA5, CD68, CDH1, CRYAB, ESR1, FOLH1, HGF, HSPB1, HSP90AB1, IGF1, IL6, CXCR2, CD82, KDR, LGALS3, SMAD7, MAP3K1, MLH1, MMP3, MMP7, MMP14, MSH2, MT-CO2, NME1,
PCNA, PGR, MAPK3, PTEN, RAC1, CCL21, THBS2, TIAM1, TLR4, TP73, PROM1, SPHK1, ARTN, MTA1, CD163, PDPN, SMUG1, CD276, ARHGAP24, TSLP, CCDC34, FENDRR, MIR17, MIR214, MIR22,
MIR30A, MIR375, MIR451A, MIR532, MTCO2P12, ACTB, APLNR, ANXA3, ANXA7, APC, XIAP, AR, BAX, BCL2, BDNF, BMP4, BST2, CAV1, CD33, CD34, CD40, CDA, CDC42, CDH17, CDKN1C,
CDX2, CEACAM5, CFTR, CEACAM3, CEACAM7, CLCN3, CLIC1, CCR5, COL4A3, COX8A, CLDN4, CLDN7, CPOX, CREB1, CRIP1, CSTA, CTSB, CTSK, DAB2, DCN, DNMT3B, ECM1, EDA, EGR1, EPHA2,
EIF4E, EN2, EP300, EPHX1, ETV1, ETV5, F3, FASN, FEN1, FGF1, FHIT, FOXF1, FOXF2, FOXC2, FLI1, FLNC, FN1, XRCC6, GABRA3, GDNF, GLI1, GLS, GPT, HNRNPA2B1, HOXA13,
HOXB7, HOXB9, HSPA5, HSPB2, ICAM1, IFI27, IFNB1, IGF1R, IL10, INPP5D, ITGB1, JAK1, KCNA3, KRT17, LIFR, EPCAM, SMAD4, MEIS2, MKI67, MMP2, MST1R, MSX2, MT1JP, MUC2, MUC4,
MUC5AC, MUC6, MVD, MYD88, NELL2, NOS3, NUP88, OLR1, P2RX7, P4HA1, PA2G4, SERPINE1, PDCD1, PGAM1, PIK3CA, PIK3CB, PIK3CD, PIK3CG, PLAU, PLK1, PLXNB1, PMS1, PMS2, PODXL, POMC,
PRKCZ, PROX1, PSG2, PSMD9, PTBP1, PTPN4, PVT1, PXN, RELA, RYR2, S100A9, TSPAN31, SATB1, CCL2, SDC1, SIX1, SLC2A1, SMARCA4, SOX2, SPP1, SST, STAT1, AURKA, SYT1, TCP1,
SEC62, TNNC1, TPI1, TRAF6, TTF1, TYMS, UQCRFS1, VIM, VWF, XIST, ZNF217, TFEB, MFAP5, HYAL3, SPARCL1, ANXA9, RECK, CAVIN2, MMP23B, MMP23A, STC2, NCOA1, EIF4G3, MBTPS1, RIPK1,
TRIM24, APLN, PER2, BCL10, HSPB3, CLDN12, DCLK1, KLF4, TRIP13, COX5A, BCAR1, TRAF4, ISG15, KMT2B, PPP1R26, TNFSF15, ARPC4, MCRS1, SEMA4D, CIB2, ZNRD2, TRIM3, DCTN6, NES, WASF3,
LYVE1, RALBP1, CKAP4, KCNQ1OT1, IL24, UBE2C, PTP4A3, PTENP1, VASH1, TPX2, KDM6B, STAB1, SULF1, SIRT1, BRD4, CADM1, TNFAIP8, DGCR5, GNL3, PELP1, CACYBP, LSM3, MACROD1, STOML2, NOX4,
IL21R, FOXP3, TMED7, GOLM1, TNFRSF12A, PTRH2, MRPL39, NANS, KRT20, TRIM44, SYTL2, SEMA4C, STYK1, VEZT, ACKR3, RAB25, PELI2, ARFGEF3, DANCR, CXCL16, GAS5, SLC28A3, HHIP, GORASP1, WNK1,
BHLHE41, ADIPOR2, GRHL2, MYCT1, RUNX1-IT1, PDCD1LG2, WNT5B, TRAPPC9, JAM3, KLF16, CEP78, RHBDD1, HSDL2, DOT1L, HAVCR2, SNHG12, IL33, CYTOR, LRG1, TWIST2, MMP21, TC2N, PLK5, ROMO1, LAYN,
ARHGAP27P1, DACT2, LTO1, RNF152, NEAT1, RNF180, MT1DP, MACC1, TICAM2, C10orf143, LIN28B, OR3A4P, LIAT1, MIRLET7B, MIRLET7C, MIR100, MIR106A, MIR142, MIR143, MIR145, MIR150, MIR183, MIR185, MIR195, MIR19B1,
MIR203A, MIR205, MIR215, MIR222, MIR24-1, MIR26B, MIR29B1, MIR29B2, MIR30C1, MIR30C2, MIR34A, MIR99A, ZFAS1, MIR133B, MIR381, MIR422A, DUXAP8, MIR4435-2HG, MIR409, MIR503, MIR510, MIR455, NR2F2-AS1, MNX1-AS1, UCA1,
SNHG20, SNORA47, MIR551B, MIR577, MIR622, SNORD118, LINC00460, MIR765, MIR675, MIR300, MIR744, MIR936, MIR509-3, EGOT, MSTO2P, LINC00887, MIR1179, TMED7-TICAM2, ZEB2-AS1, LINC00958, TTN-AS1, CCAT1, MICA, MIR4500, SPRY4-IT1,
STARD13-AS, LINC01939, PANDAR, LSINCT5, HMMR-AS1, HAGLROS, H3P23, H3P10
